Organism: Homo sapiens
Source: Gene Ontology annotations
Aspect: molecular function
Evidence codes: ISS sequence or structural similarity

Genes annotated directly (1):
- SLC26A6 (solute carrier family 26 member 6): enables, ISS

GO term: formate transmembrane transporter activity
Enables the transfer of formate from one side of a membrane to the other. Formate is also known as methanoate, the anion HCOO- derived from methanoic (formic) acid.
Identifier: GO:0015499
Synonyms: formate uptake permease activity
Parent terms: is a monocarboxylic acid transmembrane transporter activity
